GTF2IRD1 (GTF2I repeat domain containing 1)
Homo sapiens, ChEA3 tissue library, heart

Content: genes co-expressed with the factor in samples of this tissue

Co-expressed genes (300):
DOT1L, ZNF496, POLR3E, KMT2B, SEMA4C, NELFA, SIN3B, UBE2O, PHRF1, BAG6, CCAR2, DHX30, CBFA2T2, DDX51, PRRC2A, CHERP, POLDIP3, MED24, TMEM94, AMBRA1, USP36, XAB2, HDAC6, DHX34, EFTUD2,
PRKCZ, PTPRU, GTF3C1, CNNM3, LLGL2, AKAP8L, HDAC5, CABIN1, RNPS1, RNF44, DAB2IP, DPH1, UBA1, ATXN7L2, NISCH, KLHDC4, TRAP1, ACVR1B, NOLC1, AHDC1, ZXDC, CPSF1, RTKN, MGRN1, SNRNP200,
PLEKHH1, PI4KA, STRN4, STK35, DUSP16, TRIB1, PLCXD1, RNF31, RAB11FIP3, UNK, MBD1, ABCF1, NUP62, RABL6, PACS2, RAPGEFL1, EIF4H, PPP1R26, POLL, KDM6B, INTS1, QARS, ASXL1, SDK1, ARHGEF4,
NFRKB, ABCD4, ANKZF1, TOP3B, TEAD4, WDR6, TAF6, USP22, VARS2, WDR59, FBXL12, MARK4, REXO1, MATCAP1, CORO7, CLK3, PRPF6, BICRA, SETDB1, HNRNPUL1, CNOT3, SF3B2, SMARCB1, LDB1, BAP1,
JUP, SLC5A6, SUPT5H, ZNF592, SMPD4, SMARCA4, SUGP2, PTPN23, MAPK8IP3, SEMA4D, ZNF74, RGS12, SREBF2, MVB12B, FAAH, ELAC2, ACIN1, FBXO10, PATZ1, PI4KAP2, RBM23, CCDC97, GAK, PFKFB3, ANO8,
MAP2K7, GIGYF1, CERS1, GET4, PRPF8, DDX54, IST1, INPPL1, CNKSR1, GRIPAP1, SYTL1, BCAR1, EXTL3, EWSR1, PCIF1, FGD1, HDGF, FBXO46, CSNK1D, PSMD3, DNMT3A, CPSF4, KHDRBS1, MED25, HIP1,
SPEG, TFAP4, GPS1, POLRMT, CDC42BPG, MAP1S, FOXP4, FARSA, SSRP1, PIAS4, ATG2A, CLASRP, PTOV1, ZNRF3, ARHGAP44, AKAP17A, IFT140, TUBGCP2, PBX2, PPP2R5D, MADD, APEH, CCDC120, SNX15, FHIP1B,
CPSF7, SLC26A6, CAMSAP3, EIF3G, SETD1A, CRTC1, SYNGAP1, GGA2, EZR, GCN1, ATG4B, NOC2L, IRS1, RAI1, AKT2, TECR, LAS1L, SRP68, XRCC3, PRKD2, ZNF517, DENND4B, MMS19, PABPN1, SF3A2,
NOA1, MED12, SCRIB, PRMT1, MGAT3, GGA1, CXXC1, SPOUT1, RPS6KA1, NELFCD, TNPO2, LRRC61, MYO18A, MLST8, DNAH17, ZMYM3, CTDSP2, CTBP1, PPRC1, GGT1, SF1, AAMP, ZNF48, NAT10, RPL8,
GEMIN4, RAVER1, USP11, TRIM28, REPIN1, DBF4B, TEAD3, QPRT, LRCH4, FAM193A, RPL29, NUP188, TBC1D22B, NOD1, NUP85, CACNA1H, GATA4, TCF3, INPP5E, GBA2, ERBB3, GTPBP3, IGHMBP2, MAP3K9, COQ8B,
IRF2BPL, DEAF1, ZBTB48, KIF26A, KIF21B, SH2B2, IGDCC4, OGDHL, GPRC5C, SSC4D, PRR5, CHST10, PUF60, SART1, WDR91, TGIF2, CADM4, TAB1, PALD1, RNF4, TRMU, DHPS, TRAPPC9, ZNF777, DCAF15,
OTUB1, CXXC5, BCL9, CCNJL, EVL, TBCD, LUC7L, EDC3, SMTNL2, CACHD1, PKDCC, SAMD4B, BOD1, ERF, ZC3H3, MUM1, POM121, TMEM201, SBF1, PYGO2, ERBB2, ARHGEF11, DDX19A, GYG2, AKAP8
